heart formation
Sus scrofa, Gene Ontology annotations

The developmental process pertaining to the initial formation of the heart from unspecified parts. This process begins with the specific processes that contribute to the appearance of the heart field and the arrival of cardiac neural crest to the heart region. The process ends when the structural rudiment is recognizable.

Identifier: GO:0060914
Parent terms: is a animal organ formation; part of heart morphogenesis
Child terms with annotated genes: heart field specification (7); cell migration involved in heart formation (1)
Aspect: biological process
Evidence codes: IEA electronic annotation; IMP mutant phenotype

Genes annotated directly (3):
- EMP2 (epithelial membrane protein 2): involved in, IEA
- LEMD2 (LEM domain nuclear envelope protein 2): involved in, IEA
- RBM20 (RNA binding motif protein 20): involved in, IMP PMID:33188278; IEA

Further genes annotated to more specific terms (7):
FOXH1, ISL1, LRP2, MEF2C, MESP1, WNT11, WNT5A
